# abnormal superior semicircular canal morphology

Organism: Mus musculus (genes given as human orthologs)
Source: Harmonizome dataset MPO Gene-Phenotype Associations
Set type: phenotype
Association: gene-phenotype associations from phenotyping studies of knockout mice
Measurement: association by various assays depending on phenotype

any structural anomaly of the upper, superior segment of the long bony tube of the labyrinth that is involved in the sense of balance (Mammalian Phenotype Ontology, MP_0003069)

Genes (15):
- SHH (sonic hedgehog signaling molecule)
- ZEB1 (zinc finger E-box binding homeobox 1)
- GLI3 (GLI family zinc finger 3)
- DLX5 (distal-less homeobox 5)
- TBX10 (T-box transcription factor 10)
- HOXA1 (homeobox A1)
- CHD7 (chromodomain helicase DNA binding protein 7)
- HMX3 (H6 family homeobox 3)
- FGF3 (fibroblast growth factor 3)
- GBX2 (gastrulation brain homeobox 2)
- EYA1 (EYA transcriptional coactivator and phosphatase 1)
- EFNB2 (ephrin B2)
- FGF10 (fibroblast growth factor 10)
- JAG1 (jagged canonical Notch ligand 1)
- POU3F4 (POU class 3 homeobox 4)

Link: http://www.informatics.jax.org/searches/Phat.cgi?id=MP:0003069
